Disease: SATB2-associated syndrome
Species: Xenopus tropicalis
Database: Alliance of Genome Resources disease annotations
Description: A syndrome that has material basis in genetic changes that affect the SATB2 gene and that is characterized by mild to severe intellectual disability, a delayed or absent ability to speak, severe speech anomalies, abnormalities of the palate, teeth anomalies, behavioral issues with or without bone or brain anomalies, and onset before age 2.
Identifier: DOID:0060428
Synonyms: 2q32-q33 microdeletion syndrome; 2q32q33 microdeletion syndrome; chromosome 2q32-q33 deletion syndrome; Glass; Glass Syndrome; monosomy 2q32
Parent terms: is a chromosomal deletion syndrome; is a intellectual disability; is a Multiple Abnormalities
Evidence codes: IEA electronic annotation

Associated genes (2):
- satb1 (SATB homeobox 1): implicated via orthology, IEA based on dve (Dme)
- satb2 (SATB homeobox 2): implicated via orthology, IEA based on SATB2 (Hsa), dve (Dme)
